Disease: type 1 diabetes mellitus 22
Species: Rattus norvegicus
Database: Alliance of Genome Resources disease annotations
Description: A type 1 diabetes mellitus that has material basis in mutation of the CCR5 gene on chromosome 3p21.31.
Identifier: DOID:0110759
Synonyms: IDDM22; insulin-dependent diabetes mellitus 22; T1D22
Parent terms: is a type 1 diabetes mellitus
Evidence codes: IEA electronic annotation

Associated genes (1):
- Ccr5 (C-C motif chemokine receptor 5): implicated via orthology, IEA based on CCR5 (Hsa)
